Gene set: PPP1R16B
Species: Homo sapiens
Database: Harmonizome dataset Pathway Commons Protein-Protein Interactions
Description: protein phosphatase 1, regulatory subunit 16B. The protein encoded by this gene is membrane-associated and contains five ankyrin repeats, a protein phosphatase-1-interacting domain, and a carboxy-terminal CAAX box domain. Synthesis of the encoded protein is inhibited by transforming growth factor beta-1. The protein may bind to the membrane through its CAAX box domain and may act as a signaling molecule through interaction with protein phosphatase-1. Alternatively spliced transcript variants encoding different isoforms have been identified in this gene.[provided by RefSeq, Feb 2010] (NCBI Entrez Gene Database, 26051)
Link: http://www.ncbi.nlm.nih.gov/gene/26051
Set type: interacting protein
Association: protein-protein associations from low-throughput or high-throughput protein-protein interaction data
Measurement: association by data aggregation

Genes (2):
- TGFBR1 (transforming growth factor beta receptor 1)
- TGFBR2 (transforming growth factor beta receptor 2)
